# risperidone

Organism: Rattus norvegicus
Source: DrugCentral

Targets (18):
- Hrh1 (histamine receptor H 1): pIC50 7.1; gpcr
- Htr6 (5-hydroxytryptamine receptor 6): antagonist; pKi 6.4; gpcr
- Adra1b (adrenoceptor alpha 1B): pKi 8.967; gpcr
- Adra2a (adrenoceptor alpha 2A): pKi 7.6; gpcr
- Htr7 (5-hydroxytryptamine receptor 7): pKi 8.85; gpcr
- Adra1a (adrenoceptor alpha 1A): pKi 7.89; gpcr
- Htr1f (5-hydroxytryptamine receptor 1F): pKi 6.47; gpcr
- Slc6a2 (solute carrier family 6 member 2): pKi 4.55; transporter
- Drd3 (dopamine receptor D3): pKi 8.01; gpcr
- Htr1b (5-hydroxytryptamine receptor 1B): pKi 6.47; gpcr
- Drd1 (dopamine receptor D1): pKi 7.66; gpcr
- Drd2 (dopamine receptor D2): pKi 8.74; gpcr
- Htr1a (5-hydroxytryptamine receptor 1A): pKi 6.89; gpcr
- Htr2a (5-hydroxytryptamine receptor 2A): pKi 9.82; gpcr
- Htr1d (5-hydroxytryptamine receptor 1D): pKi 6.47; gpcr
- Adrb1 (adrenoceptor beta 1): pKi 4.66; gpcr
- Htr2b (5-hydroxytryptamine receptor 2B): pKi 9.85; gpcr
- Htr2c (5-hydroxytryptamine receptor 2C): pKi 7.84; gpcr
